microRNA set: LDHAL6A
Species: Homo sapiens
Database: miEAA, miRTarBase mature

microRNAs (7):
hsa-miR-223-5p, hsa-miR-4789-5p, hsa-miR-6817-3p, hsa-miR-5011-5p, hsa-miR-190a-3p, hsa-miR-6867-5p, hsa-miR-574-5p
